# determination of dorsal identity (GO:0048263)

Organism: Danio rerio
Source: FishEnrichr library GO Biological Process GeneRIF Predicted zscore
Set type: genes predicted for the term from their co-expression with genes already linked to it

Genes (89):
ackr3b, actl6a, ajuba, akap12b, alcamb, amotl2a, apela, arf1, bmp2b, ccnd1, cdkn1ca, chrd, cldn5a, ctcf, ddx39ab, dhfr, dlc, dld, dusp6, dvl2, efnb2b, egfl7, eif4ebp3l, elavl1a, ephb4b,
etsrp, etv4, fbl, fgf3, fgfr1a, foxa2, foxa3, foxc1a, frem1b, fzd7a, gar1, gpc4, gsc, gspt1l, hdac1, her1, hes3, id1, igf2bp1, ism1, jam3b, krt8, lamb1a, lft1, metap2b,
nog1, nucleolin, pard6gb, pcdh18b, pcna, pes1, pip5k1aa, plod1a, ptbp1a, rac1a, rad21a, rasl11b, ror2, ryk, sae1, sall4, selenoh, sfrp1a, slc16a1b, slc43a1a, smarca4a, smo, snai1a, snu13b, sox11a,
sox11b, sox19a, ssrp1a, stm, tbxta, tdgf1, tp53, vangl2, wee1, wls, wnt11, wnt5b, yap1, ybx1
